# VX-745

Organism: Homo sapiens
Source: DSigDB
Evidence: kinase inhibitor profiling, Roche panel

Targets (1):
- MAPK14 (mitogen-activated protein kinase 14): Ki 5.01187 nM
